GO term: oxidoreductase activity, acting on metal ions, oxygen as acceptor
Species: Rattus norvegicus
Database: Gene Ontology annotations
Description: Catalysis of an oxidation-reduction in which the oxidation state of metal ion is altered and oxygen acts as an electron acceptor.
Identifier: GO:0016724
Parent terms: is a oxidoreductase activity, acting on metal ions
Child terms with annotated genes: ferroxidase activity (15)
Aspect: molecular function
Evidence codes: ISO sequence orthology; ISS sequence or structural similarity

Genes annotated directly (1):
- Cp (ceruloplasmin): enables, ISS; ISO

Further genes annotated to more specific terms (14):
- Ftmt (ferritin mitochondrial)
- Heph (hephaestin)
- Fthl17fl (ferritin, heavy polypeptide-like 17, member F like)
- Fth1 (ferritin heavy chain 1)
- Ftdc2 (ferritin domain containing 2)
- ENSRNOG00000065765
- RGD1560203 (similar to ferritin heavy polypeptide-like 17)
- Fthl17a (ferritin, heavy polypeptide-like 17, member A)
- Fthl17cl1 (ferritin, heavy polypeptide-like 17, member C like 1)
- Hephl1 (hephaestin-like 1)
- Fth1l1 (ferritin heavy chain 1 like 1)
- Fxn (frataxin)
- LOC120099305 (ferritin heavy chain-like)
- Fthl17b (ferritin, heavy polypeptide-like 17, member B)
